Organism: Rattus norvegicus
Source: miRDB v6.0
Method: targets predicted by MirTarget, scored from 50 to 100; a score above 80 is most likely real

Predicted targets, score 80 to 90 (28):
Ascc3, Atad2, Bicra, Cdc45, Clca5, Dlk2, Dnajc9, Epha5, Fgf13, Hmgcs1, Hnrnpr, Kansl2, Klf6, Kmt2e, Lmtk2, Nr4a1, Nsg2, Papolg, Peli2, Psma8, Shprh, Tbck, Tmem39a, Usp54, Wnt5a,
Zbtb11, Zcchc8, Zfp706

Predicted targets, score 90 to 100 (6):
- Crlf3 (cytokine receptor-like factor 3)
- Pir (pirin)
- Plpp3 (phospholipid phosphatase 3)
- Rab1a (RAB1A, member RAS oncogene family)
- Sgk1 (serum/glucocorticoid regulated kinase 1)
- Trim23 (tripartite motif-containing 23)

microRNA: rno-miR-200a-5p
